GO term: sterol binding
Species: Arabidopsis thaliana
Database: Gene Ontology annotations
Description: Binding to a sterol, a steroid containing a hydroxy group in the 3 position, closely related to cholestan-3-ol.
Identifier: GO:0032934
Parent terms: is a steroid binding
Aspect: molecular function
Evidence codes: IBA biological aspect of ancestor; IDA direct assay; IEA electronic annotation

Genes annotated directly (3):
- AT2G16005 (MD-2-related lipid recognition domain-containing protein): enables, IDA PMID:27044028; IEA; IBA
- AT3G11780 (MD-2-related lipid recognition domain-containing protein / ML domain-containing protein): enables, IEA
- UNE18 (Oxysterol-binding family protein): enables, IDA PMID:19207211; IBA

Genes annotated directly: enables, IBA (16):
AT1G42470, AT1G77730, AT5G23820, AT5G23830, AT5G23840, ORP1A, ORP1B, ORP1C, ORP1D, ORP2A, ORP2B, ORP3B, ORP3C, ORP4A, ORP4B, ORP4C

Genes annotated directly: enables, IEA; IBA (4):
AT1G45015 AT2G26370 AT3G44100 AT5G06480
